# Endothelial Cell Dysfunction in Pulmonary Hypertension

Organism: Homo sapiens
Source: Enrichr library Elsevier Pathway Collection
Set type: genes taking part in a curated pathway
Resource: http://www.transgene.ru/disease-pathways/

Genes (67):
- THBD (thrombomodulin)
- CAV1 (caveolin 1)
- PDE5A (phosphodiesterase 5A)
- SERPINE1 (serpin family E member 1)
- PAK1 (p21 (RAC1) activated kinase 1)
- LIMK2 (LIM domain kinase 2)
- MYC (MYC proto-oncogene, bHLH transcription factor)
- ARHGEF12 (Rho guanine nucleotide exchange factor 12)
- GNA11 (G protein subunit alpha 11)
- MAPK3 (mitogen-activated protein kinase 3)
- GSK3B (glycogen synthase kinase 3 beta)
- SELP (selectin P)
- CCND1 (cyclin D1)
- CYBB (cytochrome b-245 beta chain)
- NOS3 (nitric oxide synthase 3)
- SMAD3 (SMAD family member 3)
- DDAH1 (dimethylarginine dimethylaminohydrolase 1)
- CTNNB1 (catenin beta 1)
- TCF4 (transcription factor 4)
- AXIN1 (axin 1)
- NOX4 (NADPH oxidase 4)
- DVL1 (dishevelled segment polarity protein 1)
- BMP2 (bone morphogenetic protein 2)
- ACVR2A (activin A receptor type 2A)
- STAT1 (signal transducer and activator of transcription 1)
- PTGIS (prostaglandin I2 synthase)
- PTGIR (prostaglandin I2 receptor)
- EDNRB (endothelin receptor type B)
- VEGFA (vascular endothelial growth factor A)
- TPH1 (tryptophan hydroxylase 1)
- BIRC5 (baculoviral IAP repeat containing 5)
- HTR2A (5-hydroxytryptamine receptor 2A)
- SMAD1 (SMAD family member 1)
- MAPK1 (mitogen-activated protein kinase 1)
- ROCK1 (Rho associated coiled-coil containing protein kinase 1)
- RHOA (ras homolog family member A)
- VAV1 (vav guanine nucleotide exchange factor 1)
- KDR (kinase insert domain receptor)
- RAC1 (Rac family small GTPase 1)
- GNA13 (G protein subunit alpha 13)
- XDH (xanthine dehydrogenase)
- LRP6 (LDL receptor related protein 6)
- BMPR2 (bone morphogenetic protein receptor type 2)
- TEK (TEK receptor tyrosine kinase)
- DDC (dopa decarboxylase)
- FRAT1 (FRAT regulator of Wnt signaling pathway 1)
- SRC (SRC proto-oncogene, non-receptor tyrosine kinase)
- DAAM1 (dishevelled associated activator of morphogenesis 1)
- ARG2 (arginase 2)
- LEF1 (lymphoid enhancer binding factor 1)
- EDN1 (endothelin 1)
- WNT3A (Wnt family member 3A)
- TBXA2R (thromboxane A2 receptor)
- CFL1 (cofilin 1)
- F3 (coagulation factor III, tissue factor)
- ECE1 (endothelin converting enzyme 1)
- EDNRA (endothelin receptor type A)
- ARHGEF1 (Rho guanine nucleotide exchange factor 1)
- BMPR1A (bone morphogenetic protein receptor type 1A)
- ANGPT1 (angiopoietin 1)
- GNAQ (G protein subunit alpha q)
- LRP5 (LDL receptor related protein 5)
- STAT3 (signal transducer and activator of transcription 3)
- SMAD4 (SMAD family member 4)
- BMPR1B (bone morphogenetic protein receptor type 1B)
- DDAH2 (DDAH family member 2, ADMA-independent)
- LIMK1 (LIM domain kinase 1)
